Organism: Mus musculus
Source: miEAA, miRTarBase mature

microRNAs (21):
- mmu-miR-128-3p
- mmu-miR-148a-3p
- mmu-miR-148b-3p
- mmu-miR-152-3p
- mmu-miR-15a-5p
- mmu-miR-3093-3p
- mmu-miR-329-3p
- mmu-miR-340-5p
- mmu-miR-3470a
- mmu-miR-362-3p
- mmu-miR-383-3p
- mmu-miR-425-5p
- mmu-miR-466f-3p
- mmu-miR-466i-3p
- mmu-miR-466m-3p
- mmu-miR-466o-3p
- mmu-miR-489-3p
- mmu-miR-541-5p
- mmu-miR-673-5p
- mmu-miR-767
- mmu-miR-770-5p

microRNA set: Tmem178b
